# 15520196-SuppTable6a

Organism: Homo sapiens
Source: Harmonizome dataset GeneSigDB Published Gene Signatures
Set type: PubMedID
Association: gene-PubMedID associations by PubMedID of publication reporting gene signature
Measurement: association by data aggregation

Genes (91):
- ABCA1 (ATP binding cassette subfamily A member 1)
- ADD3 (adducin 3)
- ANGEL2 (angel homolog 2)
- ATF2 (activating transcription factor 2)
- ATRX (ATRX chromatin remodeler)
- BAAT (bile acid-CoA:amino acid N-acyltransferase)
- BAZ2B (bromodomain adjacent to zinc finger domain 2B)
- BIRC3 (baculoviral IAP repeat containing 3)
- BNIP3 (BCL2 interacting protein 3)
- CASP1 (caspase 1)
- CASP4 (caspase 4)
- CASP8AP2 (caspase 8 associated protein 2)
- CCPG1 (cell cycle progression 1)
- CDK19 (cyclin dependent kinase 19)
- CEBPZ (CCAAT enhancer binding protein zeta)
- CHD1 (chromodomain helicase DNA binding protein 1)
- CLK1 (CDC like kinase 1)
- COL3A1 (collagen type III alpha 1 chain)
- DCLRE1A (DNA cross-link repair 1A)
- EIF3A (eukaryotic translation initiation factor 3 subunit A)
- ENPP2 (ectonucleotide pyrophosphatase/phosphodiesterase 2)
- EPN2 (epsin 2)
- FAF1 (Fas associated factor 1)
- FMR1 (fragile X messenger ribonucleoprotein 1)
- GFRA1 (GDNF family receptor alpha 1)
- GOLGA4 (golgin A4)
- GPT2 (glutamic--pyruvic transaminase 2)
- GSPT1 (G1 to S phase transition 1)
- GSTA4 (glutathione S-transferase alpha 4)
- HFE (homeostatic iron regulator)
- HLTF (helicase like transcription factor)
- HOXB9 (homeobox B9)
- HSPA9 (heat shock protein family A (Hsp70) member 9)
- IFI16 (interferon gamma inducible protein 16)
- IMMT (inner membrane mitochondrial protein)
- ITCH (itchy E3 ubiquitin protein ligase)
- KDM6A (lysine demethylase 6A)
- KLF9 (KLF transcription factor 9)
- LAMC1 (laminin subunit gamma 1)
- MAN1A1 (mannosidase alpha class 1A member 1)
- MAP2K4 (mitogen-activated protein kinase kinase 4)
- MARCKS (myristoylated alanine rich protein kinase C substrate)
- MEF2C (myocyte enhancer factor 2C)
- MGA (MAX dimerization protein MGA)
- MPO (myeloperoxidase)
- NCOA1 (nuclear receptor coactivator 1)
- NCOR1 (nuclear receptor corepressor 1)
- NDRG3 (NDRG family member 3)
- NEFL (neurofilament light chain)
- NET1 (neuroepithelial cell transforming 1)
- NFE2L2 (NFE2 like bZIP transcription factor 2)
- NID1 (nidogen 1)
- NKTR (natural killer cell triggering receptor)
- NR2C2 (nuclear receptor subfamily 2 group C member 2)
- PDIA4 (protein disulfide isomerase family A member 4)
- PNN (pinin, desmosome associated protein)
- PPP4R3B (protein phosphatase 4 regulatory subunit 3B)
- PROS1 (protein S)
- QKI (QKI, KH domain containing RNA binding)
- RABEP1 (rabaptin, RAB GTPase binding effector protein 1)
- RAI14 (retinoic acid induced 14)
- RFC1 (replication factor C subunit 1)
- ROCK2 (Rho associated coiled-coil containing protein kinase 2)
- SEC62 (SEC62 preprotein translocation factor)
- SELENOP (selenoprotein P)
- SHOC2 (SHOC2 leucine rich repeat scaffold protein)
- SLK (STE20 like kinase)
- SMAD1 (SMAD family member 1)
- SOD1 (superoxide dismutase 1)
- STK10 (serine/threonine kinase 10)
- TCF12 (transcription factor 12)
- TGFB2 (transforming growth factor beta 2)
- TGFBR3 (transforming growth factor beta receptor 3)
- TJP1 (tight junction protein 1)
- TOP1 (DNA topoisomerase I)
- TPP2 (tripeptidyl peptidase 2)
- TTC3 (tetratricopeptide repeat domain 3)
- TUT7 (terminal uridylyl transferase 7)
- UBE2L3 (ubiquitin conjugating enzyme E2 L3)
- UBE3A (ubiquitin protein ligase E3A)
- USP16 (ubiquitin specific peptidase 16)
- USP47 (ubiquitin specific peptidase 47)
- VLDLR (very low density lipoprotein receptor)
- VPS35 (VPS35 retromer complex component)
- XRN2 (5'-3' exoribonuclease 2)
- YME1L1 (YME1 like 1 ATPase)
- ZFP62 (ZFP62 zinc finger protein)
- ZFR (zinc finger RNA binding protein)
- ZFX (zinc finger protein X-linked)
- ZNF148 (zinc finger protein 148)
- ZNF442 (zinc finger protein 442)

Study: PMID:15520196
Link: http://genesigdb.org/genesigdb/signaturedetail.jsp?signatureId=15520196-SuppTable6a
